Organism: Candidozyma auris
Source: Gene Ontology annotations
Aspect: biological process
Evidence codes: IEA electronic annotation

Genes annotated directly (2):
- CJI97_002094: acts upstream of or within, IEA
- PDE1 (3',5'-cyclic-nucleotide phosphodiesterase PDE1): acts upstream of or within, IEA

GO term: cAMP catabolic process
The chemical reactions and pathways resulting in the breakdown of the nucleotide cAMP (cyclic AMP, adenosine 3',5'-cyclophosphate).
Identifier: GO:0006198
Synonyms: 3',5' cAMP catabolic process; 3',5' cAMP catabolism; 3',5'-cAMP catabolic process; 3',5'-cAMP catabolism; adenosine 3',5'-cyclophosphate catabolic process; adenosine 3',5'-cyclophosphate catabolism
Parent terms: is a purine ribonucleotide catabolic process; is a cyclic nucleotide catabolic process; is a cAMP metabolic process
